# sarcolemma

Organism: Caenorhabditis elegans
Source: Gene Ontology annotations
Aspect: cellular component
Evidence codes: IBA biological aspect of ancestor; IDA direct assay; IEA electronic annotation

The outer membrane of a muscle cell, consisting of the plasma membrane, a covering basement membrane (about 100 nm thick and sometimes common to more than one fiber), and the associated loose network of collagen fibers.

Genes annotated directly (4):
- csq-1 (Calsequestrin): located in, IDA PMID:11058082
- dgn-1 (Dystroglycan 1): is active in, IBA | located in, IEA
- dgn-2 (Peptidase S72 domain-containing protein): is active in, IBA
- sgcb-1 (Beta-sarcoglycan): is active in, IBA | located in, IEA

Genes annotated directly: located in, IEA (5):
- R12G8.1 (Phorbol-ester/DAG-type domain-containing protein)
- ptrn-1 (Patronin (microtubule-binding protein) homolog)
- sgn-1 (Sarcoglycan complex subunit protein)
- sgca-1 (CADG domain-containing protein;Dystroglycan-type cadherin-like domain-containing protein)
- dys-1 (Dystrophin;Dystrophin-1)

Identifier: GO:0042383
Parent terms: is a plasma membrane
